Relations of Homo sapiens HSD17B8 in curated interaction databases, through Pathway Commons

HSD17B8 interacts with ANGPTL7 (IntAct/BioGRID) [PMID 28514442, 33961781]; ARFIP1 (BioGRID) [PMID 26344197]; ATXN7L1 (BioGRID) [PMID 33961781]; BCKDHA (BioGRID) [PMID 33961781]; BEX4 (BioGRID) [PMID 33961781]; BOLA3 (BioGRID) [PMID 33961781]; C19orf25 (BioGRID) [PMID 33961781]; CBR4 (IntAct/BioGRID) [PMID 26186194, 28514442, 33961781]; CLPP (BioGRID) [PMID 31056398, 32628020]; CYP24A1 (BioGRID) [PMID 33961781]; ESR2 (BioGRID) [PMID 29509190]; FNIP2 (BioGRID) [PMID 35831314]; HARS2 (BioGRID) [PMID 33961781]; HNRNPF (IntAct/BioGRID) [PMID 28514442, 33961781]; HSCB (IntAct/BioGRID) [PMID 28380382]; LARS2 (BioGRID) [PMID 33961781]; MCCC1 (BioGRID) [PMID 33961781]; MOCOS (IntAct/BioGRID) [PMID 26186194, 28514442, 33961781]; MRPS2 (BioGRID) [PMID 26186194]; MRPS23 (BioGRID) [PMID 26186194]; MTIF2 (IntAct/BioGRID) [PMID 26186194, 28514442, 33961781]; NFKB1 (IntAct) [PMID 25609649]; NUDCD1 (IntAct) [PMID 29021621]; OXLD1 (IntAct/BioGRID) [PMID 26186194, 28514442, 33961781]; PDK1 (IntAct/BioGRID) [PMID 29568061].
HSD17B8 interacts with QDPR (BioGRID) [PMID 26344197]; RAD21 (BioGRID) [PMID 22145905]; RIN3 (IntAct/BioGRID) [PMID 32552912]; RNF7 (BioGRID) [PMID 33961781]; SEPTIN3 (IntAct/BioGRID) [PMID 26186194, 28514442, 33961781]; SUSD4 (IntAct/BioGRID) [PMID 26186194, 28514442, 33961781]; TAFA3 (IntAct/BioGRID) [PMID 28514442, 33961781]; TAX1BP1 (BioGRID) [PMID 33545068]; TCF4 (IntAct/BioGRID) [PMID 25609649]; TPP1 (BioGRID) [PMID 33961781]; ZNF414 (IntAct/BioGRID) [PMID 26186194, 28514442, 33961781].
HSD17B8 is in a complex with CBR4 (IntAct) [PMID 14681455, 19571038, 25203508].